Organism: Homo sapiens
Source: Harmonizome dataset HMDB Metabolites of Enzymes
Set type: metabolite
Association: protein-metabolite associations by manual literature curation
Measurement: association by literature curation

Genes (34):
MTTP APOC3 MOGAT3 PNPLA3 CPT2 MOGAT2 SLC27A1 CD36 LIPA MGLL CETP LPL PNPLA4 CPT1B PNLIP CPT1A APOA1 APOA4 PNLIPRP2 APOB APOE DGAT2 CES1 MOGAT1 PLB1
APOA5 LIPF PNLIPRP1 LIPG P4HB DGAT1 LIPE LIPC CEL

Set: TG(20:4(5Z,8Z,11Z,14Z)/o-18:0/20:4(8Z,11Z,14Z,17Z))
Link: http://www.hmdb.ca/metabolites/HMDB54337
